Golgi to plasma membrane transport
Dictyostelium discoideum, Gene Ontology annotations

The directed movement of substances from the Golgi to the plasma membrane in transport vesicles that move from the trans-Golgi network to the plasma membrane. Golgi to plasma membrane transport precedes exocytosis.

Identifier: GO:0006893
Synonyms: Golgi to plasma membrane vesicle-mediated transport
Parent terms: is a post-Golgi vesicle-mediated transport; is a vesicle-mediated transport to the plasma membrane
Child terms with annotated genes: Golgi to plasma membrane protein transport (3)
Aspect: biological process
Evidence codes: IBA biological aspect of ancestor; IEA electronic annotation; IMP mutant phenotype

Genes annotated directly (4):
- DDB_G0268320 (hypothetical protein): involved in, IBA; IEA
- exoc4 (exocyst complex subunit 4): involved in, IEA
- exoc6 (exocyst complex subunit 6): involved in, IEA
- phg1a (TM9 protein A): acts upstream of positive effect, IMP PMID:25999474 | involved in, IMP PMID:25999474

Genes annotated directly: involved in, IBA (4):
- DDB_G0289909 (hypothetical protein)
- DDB_G0292680 (hypothetical protein)
- exoc1 (exocyst complex subunit 1)
- exoc8 (exocyst complex subunit 8)

Further genes annotated to more specific terms (3):
- nsfA (N-ethylmaleimide-sensitive fusion protein)
- arfrp1 (ADP-ribosylation factor-like protein)
- DDB_G0269368 (hypothetical protein)
